Set: MP_THICK_SPERM_FLAGELLUM
Species: Mus musculus
Database: MSigDB 2026.2.Mm, Mammalian Phenotype Ontology
Description: increased distance across the short axis of the whiplike posterior filiform portion of the spermatozoon that provides sperm motility
Exact source: MP:0009241

Members (6):
- Cfap61 (cilia and flagella associated protein 61)
- Drc1 (dynein regulatory complex subunit 1)
- Armc2 (armadillo repeat containing 2)
- Cfap43 (cilia and flagella associated protein 43)
- Krt19 (keratin 19)
- Ccdc183 (coiled-coil domain containing 183)
